Gene set: Neonatal short-limb short stature (HP:0008921)
Species: Homo sapiens
Database: Enrichr library Human Phenotype Ontology
Set type: genes associated with a phenotype
Resource: http://www.human-phenotype-ontology.org/

Genes (9):
- SLC26A2 (solute carrier family 26 member 2)
- FGFR3 (fibroblast growth factor receptor 3)
- EVC (EvC ciliary complex subunit 1)
- COL2A1 (collagen type II alpha 1 chain)
- SOX9 (SRY-box transcription factor 9)
- RMRP (RNA component of mitochondrial RNA processing endoribonuclease)
- COL1A1 (collagen type I alpha 1 chain)
- COL1A2 (collagen type I alpha 2 chain)
- EVC2 (EvC ciliary complex subunit 2)
